SLC35C1 (Homo sapiens): relations recorded in curated interaction databases

SLC35C1 interacts with APOD (IntAct/BioGRID) [PMID 28514442, 33961781]; ARMC8 (BioGRID) [PMID 29911972]; CUTC (BioGRID) [PMID 35271311]; RABL3 (BioGRID) [PMID 33961781]; RIGI (BioGRID) [PMID 32513696]; RP2 (BioGRID) [PMID 33961781]; TMEM259 (BioGRID) [PMID 33961781]; TMX1 (IntAct/BioGRID) [PMID 30021884].